Organism: Caenorhabditis elegans
Source: Gene Ontology annotations
Aspect: biological process
Evidence codes: IGI genetic interaction; IMP mutant phenotype

Genes annotated directly (4):
- unc-54 (Myosin-4): involved in, IMP PMID:909083
- rho-1 (Ras-like GTP-binding protein rhoA): involved in, IMP PMID:18801371
- unc-15 (Paramyosin): involved in, IGI with unc-96 PMID:16790495; IMP PMID:16790495
- unc-89 (Muscle M-line assembly protein unc-89): involved in, IMP PMID:7190524

GO term: skeletal muscle myosin thick filament assembly
The aggregation, arrangement and bonding together of proteins to form the myosin-based thick filaments of myofibrils in skeletal muscle.
Identifier: GO:0030241
Parent terms: is a striated muscle myosin thick filament assembly; part of skeletal myofibril assembly
